Organism: Homo sapiens
Source: miEAA, miRPathDB GO Biological process mature

microRNAs (2):
- hsa-miR-200c-3p
- hsa-miR-21-5p

microRNA set: regulation of T-helper cell differentiation
